# CREB3 (cAMP responsive element binding protein 3)

Organism: Homo sapiens
Source: ChEA3 tissue library, retina
Content: genes co-expressed with the factor in samples of this tissue

Co-expressed genes (300):
SHISA4 LENG1 CCDC107 MRPL43 LAMTOR1 CUEDC2 RABAC1 UBTD1 COPS7A DEXI ARL2 MIEN1 CMC4 BCAP31 DNPEP TIMM13 POLR2L COPRS ZNF579 RAB1B RBM42 AP2S1 DNAJB12 LSM10 AURKAIP1
SNX17 TMEM203 EMD ZBTB45 YIF1B HSPBP1 JOSD2 MRPL28 R3HDM4 SMPD1 SART1 POLR2E ZNF524 ROMO1 TSR3 PEF1 CPTP ARFIP2 DOLK MED16 TRAPPC3 RIC8A CD81 IKBKG SNAPC2
NR1H2 SCAND1 SLC39A13 SLC35B2 SCYL1 NAT14 CARD19 SLC10A3 CDPF1 TMEM187 SUMO3 CHMP6 TADA3 STX5 RNF25 C11orf68 GET3 EMC7 CDK2AP2 ETV2 PTPA RFXANK XYLT2 COPZ2 BAD
WDR18 STUB1 NUBP1 SLC35A4 GYG1 ICAM3 ARL6IP4 MGAT1 CD63 CA5BP1 B3GNT9 MPV17L2 RPS9 C19orf25 AIP LYPLA2 TSPAN4 BRMS1 TMEM115 PHPT1 PSME1 TMEM129 ARPC4 SLC61A1 CFAP184
TMED1 NDUFAF3 PPDPF NELFB FDX2 ZNF580 PRR22 PSMB5 URM1 TMEM219 TM9SF1 ZNF653 CLTA SH3BGRL3 DNASE1L1 BLVRA C1QTNF12 ZNF628 MRPL41 UCK1 RNF181 RNH1 ZFPL1 TCTN3 CCDC124
UROS BORCS8-MEF2B ACOT2 BCKDK COPS6 GAS2L1 FURIN SORBS3 UQCR11 PDAP1 DPCD RNF26 NDUFA11 YIPF2 B3GAT3 TMED9 ECI2 MUL1 STK16 DDA1 RABEP2 RP11-577H5.5 TMEM250 LMAN2 BET1L
VEGFB FBRS CNP NUDC RP11-343C2.11 PRR13 GEMIN7 PRDX5 VPS9D1 G6PD TMEM141 PMM1 TRMT112 RRBP1 DNAJC30 MTCH1 TALDO1 SELENOO C19orf53 GAPDHP40 TCEAL9 LMF2 SH3GL1 ARMC5 STX4
CISD3 PMF1-BGLAP ZNF319 PCYT2 SHARPIN DRAP1 DHX58 AMPD2 XKR8 CBLN3 DEGS1 DCTD GAMT COMT ADRM1 SPHK2 ARPC1A MANBAL C1orf122 SURF4 UBXN6 NUDT18 KIAA2013 BRI3 TBC1D22A
PARK7 NAA20 CIB1 LRRC8A ZNF784 RALY PYM1 GADD45GIP1 POLRMTP1 RFX1 CCDC85B PIAS3 LAMTOR4 METRN PSMB6 TSSC4 BTBD2 SGTA CHCHD1 ANXA7 GGN THAP7 ZNF205 P3H3 CHMP2A
AC024592.12 MVP FKBP8 MPG BCL7B AKIP1 MZT2B SRM PGAM1 SIRT6 UROD TSPAN17 BLOC1S4 CHMP4B SRA1 DGKQ TM2D2 FIBP TFPT COPE ZNF358 ZNHIT2 BECN1 AKR7A2 ABC13-48559800H2.1
MIGA2 ZNF837 NDUFB10 GFUS NME3 TRIM8 GIPC1 MRPL12 RITA1 HRAS DEDD2 ZNRD2 B9D2 MARVELD1 ZNF865 NHERF2 LDLRAD2 TMEM11 MLST8 FBXL9P HLA-C MRPL20 BIN3 MYDGF ANXA6
ZNF771 CUTA SCARF2 MEA1 PELO MTLN ATP5F1D MRPL34 WASHC3 SLC25A11 VPS25 FLYWCH1 RAB24 RAB5C NDUFS8 ELOB DPP3 POLD4 ZNF574 EMC6 ORAI3 SWI5 TMEM160 NUDT2 PKM
